# regulation of heart rate by chemical signal

Organism: Rattus norvegicus
Source: Gene Ontology annotations
Aspect: biological process
Evidence codes: IDA direct assay; ISO sequence orthology

The regulation of the rate of heart contraction mediated by chemical signaling, hormonal, autocrine or paracrine.

Genes annotated directly (4):
- Cartpt (CART prepropeptide): involved in, IDA PMID:17187876
- Srebf1 (sterol regulatory element binding transcription factor 1): acts upstream of or within, ISO
- Nos1ap (nitric oxide synthase 1 adaptor protein): involved in, ISO
- Ffar3 (free fatty acid receptor 3): acts upstream of or within, ISO

Further genes annotated to more specific terms (2):
Chrm3 Tpm1

Identifier: GO:0003062
Synonyms: chemical cardiac chronotropy; chemical signal regulation of heart rate
Parent terms: is a regulation of heart rate
Child terms with annotated genes: negative regulation of heart rate by acetylcholine (1); positive regulation of heart rate by epinephrine (1)
